Organism: Homo sapiens
Source: Harmonizome dataset InterPro Predicted Protein Domain Annotations
Set type: protein domain
Association: protein-protein domain associations by sequence similarity to domain signatures
Measurement: association by computational motif search

Genes (8):
- PIP5K1A (phosphatidylinositol-4-phosphate 5-kinase type 1 alpha)
- PIP5KL1 (phosphatidylinositol-4-phosphate 5-kinase like 1)
- PIP4K2A (phosphatidylinositol-5-phosphate 4-kinase type 2 alpha)
- PIKFYVE (phosphoinositide kinase, FYVE-type zinc finger containing)
- PIP4K2B (phosphatidylinositol-5-phosphate 4-kinase type 2 beta)
- PIP5K1C (phosphatidylinositol-4-phosphate 5-kinase type 1 gamma)
- PIP5K1B (phosphatidylinositol-4-phosphate 5-kinase type 1 beta)
- PIP4K2C (phosphatidylinositol-5-phosphate 4-kinase type 2 gamma)

Set: Phosphatidylinositol-4-phosphate 5-kinase, N-terminal domain
Link: https://www.ebi.ac.uk/interpro/entry/IPR027484
